microRNA set: ZBTB2
Species: Homo sapiens
Database: miEAA, miRTarBase mature

microRNAs (3):
- hsa-miR-149-5p
- hsa-miR-124-3p
- hsa-miR-16-5p
